Astrocyte, Cerebellum
Mus musculus, CellMarker 2.0

Cell Ontology: CL:0000127
Papers: Slide-seq: A Scalable Technology for Measuring Genome-Wide Expression at High Spatial Resolution. Science (New York, N.Y.) 2019 (PMID 30923225) | Implication of folate deficiency in CYP2U1 loss of function. The Journal of experimental medicine 2021 (PMID 34546337)
Tissue: Cerebellum
Condition: normal

Marker genes (2):
- Gfap (glial fibrillary acidic protein): experiment (PMID 34546337)
- Vim (vimentin): experiment (PMID 30923225)
